Organism: Sus scrofa
Source: Gene Ontology annotations
Aspect: cellular component
Evidence codes: IBA biological aspect of ancestor; IEA electronic annotation

Genes annotated directly (1):
- NECAP2 (NECAP endocytosis associated 2): part of, IBA; IEA

Genes annotated directly: part of, IBA (5):
- ENTHD1 (ENTH domain containing 1)
- EPN3 (epsin 3)
- EPN1 (epsin 1)
- CLINT1 (clathrin interactor 1)
- CLTA (clathrin light chain A)

Further genes annotated to more specific terms (23):
AFTPH, AP1B1, AP1G1, AP1G2, AP1M1, AP1M2, AP1S1, AP1S2, AP1S3, AP2A1, AP2A2, AP2B1, AP2M1, AP2S1, CLBA1, CLTB, CLTC, EPS15, PPP1R21, SLC18A3, STON2, SYNRG, TBC1D5

GO term: clathrin vesicle coat
A clathrin coat found on a vesicle.
Identifier: GO:0030125
Parent terms: is a clathrin coat; is a vesicle coat; part of clathrin-coated vesicle membrane
Child terms with annotated genes: clathrin coat of endocytic vesicle (10); clathrin coat of trans-Golgi network vesicle (16)
